Organism: Homo sapiens
Source: Harmonizome dataset NURSA Protein Complexes
Set type: protein complex
Association: protein-protein complex associations by identification of protein in complex recovered using IP-MS
Measurement: protein complex by immuno-precipitation followed by mass spectrometry

Genes (220):
ACTB, ACTC1, ACTL6A, ACTN4, AKAP8L, ALDOA, ANP32A, ANP32B, ANP32E, ANXA1, ANXA2, ANXA5, ARID2, BRD7, BRMS1, C4B, CCT4, CCT5, CDC5L, CDK2AP1, CDK2AP2, CHD3, CHD4, CHD5, CLTC,
DCAF15, DCD, DDX17, DDX21, DDX39A, DDX3X, DDX3Y, DDX46, DDX5, DDX50, DNAH2, DSG1, DSP, EBNA1BP2, EEF1A1, EEF1A2, EEF1D, EEF1G, EEF2, EIF4A1, EIF4A3, EIF5B, ELAVL1, EMSY, ENO1,
ENO3, ERCC6, ERICH3, EXOSC10, EXOSC2, EXOSC9, FASN, FUBP1, GAPDH, GARS1, GATAD2A, GATAD2B, GPI, GRIP1, GTF2I, GTF3C4, H1-3, H2AC8, H2BC1, H2BC10, H4C16, HCFC1, HDAC1, HDAC2, HDGF,
HNRNPA1, HNRNPAB, HNRNPD, HNRNPH2, HNRNPK, HNRNPR, HNRNPU, HRNR, HSP90AA1, HSP90AB1, HSP90B1, HSPA1B, HSPA1L, HSPA5, HSPA6, HSPA8, HSPA9, HSPB1, HSPD1, IGFBP3, ILF3, KDM5A, KPNA1, KPNA2, KPNA6,
KPNB1, KTN1, LDHA, LIN54, LMNA, LUC7L, LYZ, MAGED2, MARS1, MBD2, MBD3, MDC1, MIPEP, MKI67, MORF4L1, MTA1, MTA2, MTA3, NACA, NAT10, NDRG1, NOP9, NSUN2, NUCLEOLIN, NUMA1,
PARP1, PBRM1, PCBP1, PCBP2, PCNA, PDIA6, PFN1, PGAM1, PKM, PPIA, PPIB, PRDX2, PRKDC, PRPF8, PTMS, PUF60, RBBP4, RBBP7, RFC3, RIF1, RPL10, RPL10A, RPL13, RPL18, RPL19,
RPL22, RPL23A, RPL29, RPL3, RPL4, RPL7, RPL7A, RPL8, RPLP0, RPLP1, RPLP2, RPS11, RPS13, RPS14, RPS18, RPS2, RPS25, RPS3, RPS3A, RPS4Y1, RPS8, RPSA, RUVBL1, RUVBL2, S100A9,
SAP130, SERBP1, SET, SF3B3, SFPQ, SIN3A, SIN3B, SMARCA4, SMARCA5, SMARCC2, SMARCE1, SNRNP200, SNRPB2, SNRPD3, SNRPE, SPTBN1, SRPK1, SUDS3, TAF4B, TARDBP, TBC1D5, TKT, TOP1, TOP2A, TOP2B,
TPI1, TPX2, TUBA1B, TUBA3E, TUBB, TUBB4B, TUBB6, U2AF1, U2AF2, UBA1, VCP, VIM, VPS26B, VPS35, WDR5, YWHAQ, YWHAZ, ZMYND8, ZNF592, ZNF687

Gene list: BL2989 (RBBP7)
